Organism: Schizosaccharomyces pombe
Source: PomBase single-locus phenotype annotations

Genes whose perturbation gives this phenotype (2):
- cdc2 (cyclin-dependent protein kinase Cdk1/Cdc2): cdc2-as (amino_acid_mutation, Not assayed or wild type, microscopy) PMID:19696784
- mei3 (meiosis inducing protein Mei3;protein Mei3): mei3delta (deletion, microscopy) PMID:41298081

Phenotype: decreased protein localization to nucleus during prophase I
A cell phenotype in which the localization of a protein to the nucleus is decreased during prophase of the first meiotic nuclear division.
Identifier: FYPO:0006185
Synonyms: decreased protein localisation to nucleus during prophase I; reduced protein localization to nucleus during prophase I
Parent terms: is a decreased protein localization to nucleus; is a abnormal protein localization to nucleus during meiotic prophase I
